uterine corpus endometrial carcinoma
Rattus norvegicus, Alliance of Genome Resources disease annotations

A uterine corpus cancer that is derives from the inner lining of the uterus.

Identifier: DOID:0050939
Parent terms: is a endometrial carcinoma; is a uterine corpus cancer
Evidence codes: IEA electronic annotation

Associated genes (1):
- Sf3b1 (splicing factor 3b, subunit 1): implicated via orthology, IEA based on HSH155 (Sce)
